Organism: Homo sapiens
Source: Enrichr library BioPlanet 2019
Set type: genes taking part in a curated pathway
Resource: https://tripod.nih.gov/bioplanet/

Genes (9):
- CRH (corticotropin releasing hormone)
- GNAL (G protein subunit alpha L)
- MAPK14 (mitogen-activated protein kinase 14)
- MAPK8 (mitogen-activated protein kinase 8)
- GNB1 (G protein subunit beta 1)
- GNG2 (G protein subunit gamma 2)
- MAPK9 (mitogen-activated protein kinase 9)
- MAPK11 (mitogen-activated protein kinase 11)
- GNAS (GNAS complex locus)

Gene list: Rapid glucocorticoid receptor pathway
